Organism: Candida dubliniensis CD36
Source: Gene Ontology annotations
Aspect: biological process
Evidence codes: IEA electronic annotation

Genes annotated directly: acts upstream of or within, IEA (4):
CD36_17420, CD36_26930, RRN11, TBP1

GO term: transcription initiation at RNA polymerase I promoter
A transcription initiation process that takes place at a RNA polymerase I gene promoter. Ribosomal RNAs (rRNA) genes are transcribed by RNA polymerase I.
Identifier: GO:0006361
Synonyms: transcription initiation from Pol I promoter; transcription initiation from RNA polymerase I promoter
Parent terms: is a DNA-templated transcription initiation; part of transcription by RNA polymerase I
Child terms with annotated genes: RNA polymerase I preinitiation complex assembly (1)
